Compound: PD135352
Species: Homo sapiens
Database: Probes & Drugs

Targets (4):
- JAK3 (Janus kinase 3): covalent; biochemical pActivity 7.46
- JAK1 (Janus kinase 1): covalent; biochemical pActivity 6.58
- TYK2 (tyrosine kinase 2): covalent; biochemical pActivity 5.7
- JAK2 (Janus kinase 2): covalent; biochemical pActivity 6.18
